Pathway: Tritoqualine H1-Antihistamine Action
Species: Mus musculus
Database: SMPDB, Enrichment Map gene sets
Identifier: SMP0062895
Note: members projected from human orthologs

Genes (8):
Nfkb1, Prkcb, Gng2, Itpr1, Hrh1, Plcb1, Gnb1, Gnaq
